ZNF267 (zinc finger protein 267)
Homo sapiens, ChEA3 tissue library, cervix

Content: genes co-expressed with the factor in samples of this tissue

Co-expressed genes (300):
RASGEF1B, CD48, TANK, Z97634.3, RP11-139K1.2, ADGRE3, DPH3, AC016739.2, FCAR, PNPLA8, BMPR1B, FCER1G, CLEC4D, AC090498.1, PLEK, LILRA2, TLR2, RIT1, AQP9, LY96, IL2RG, ZNF708, NEUROD2, COX16, KLHL6,
BCL2A1, SNAP23, CXCL14, CLEC12A, SINHCAFP3, CLEC4E, TNFAIP6, EIF1B, RP11-382D8.5, TFEC, CASP1, CCL3, ADAMDEC1, RP11-570L14.1, LPXN, AC069542.1, MTRNR2L3, MAFF, IL1B, CD300E, TREM1, TMEM35B, AL513523.1, AL513523.2, GPR84,
RP11-705C15.2, RPL21P126, AC073055.2, PIK3AP1, SLC9A4, CCL3L3, KGD4, ZNF701, RP11-260N14.1, CD53, CAMK2B, FCRL2, SPINK1, COX17, MYO9A, DOCK2, ZPR1, CCL4, C9orf72, ELOC, JMJD1C, CLEC7A, SELENOK, AK9, NMNAT1,
APOC2, SNX10, NEDD4L, HAVCR2, NCF2, AL592183.1, TMEM50B, S100A12, ITGAX, BST1, DNAJC5B, SLAMF7, KCNJ15, CHURC1-FNTB, RP11-588L15.1, AC006386.1, AC012005.1, PHACTR1, CCL4L2, BAZ2B, AHDC1, KCNJ2, FBXO33, P2RX7, ZEB2,
MARCO, CYTIP, SDCBP, LAMTOR3, RNF141, PECAM1, CCNB3P1, RP11-346I3.2, F5, APOC1, RASGRP3, HLA-DMA, LYSET, RPS18P12, PCDHA5, ARFGAP3, TBC1D7, CLIC2, ARHGAP15, RPS18P9, TNF, IRAK3, ANKRD22, SYNE4, CARD16,
PLAUR, GPR65, GMFG, TMSB4XP4, NFKBID, APOBEC3D, QTMAN, MGAM, RAB8B, UBE2W, KLRB1, HPSE, CH17-8C20.5, FGR, LILRA6, KMO, IRAG2, S100A8, CADM1, EVI2A, BCL2L15, IAH1, RP11-1046B16.1, GTF2H5, RPL36A-HNRNPH2,
SERPINB9, EREG, MRPS18C, CTSS, FGF23, GPR183, APBB1IP, FPR3, RNASE6, COMMD6, ZNF599, TNFAIP8, ADAM28, TLR4, LILRA3, CTB-63M22.1, LRRC56, ATAD3C, IGSF6, MRC1, NOP10, SP140, LMNTD1, FAM74A4, SHOC2,
RNF13, ENTPD1, APOBEC3G, GRIN2B, SERPINA1, PLBD1, RP11-771F20.1, TET2, RGS2, LCP1, RP11-706O15.8, CCRL2, PTPRC, CYRIA, AC091633.2, LCP2, RHOH, OSER1, RRN3P1, SS18L2, ALOX5AP, MRPS36P1, CYP4F8, TAX1BP1, ST3GAL6,
LYPLAL1, PSTPIP2, CLEC5A, CASP4, LSM3, SNAPC1, P2RX4, RSU1, RPL21P11, RP11-809N15.3, RP3-455J7.3, TYROBP, CMTM7, PTGS2, ARHGDIB, CCNH, PILRA, NPL, ATG3, C1orf54, SAMSN1, LAP3, NUMB, RASSF2, RAMAC,
HOATZ, PDE4B, MMP9, PELI1, ZNF681, PDGFA, MS4A7, CHST7, LCMT2, CD52, PIK3R5, FNIP2, XCL2, ARAP2, GTF2B, RP11-745O10.4, AIF1, ZSCAN5A, DAPP1, ATP5PF, RP11-203F10.6, CYBB, CTC-338M12.13, TLE4, SCYL3,
ZNF662, MTND1P23, FCGR2B, RP11-16F15.2, CYLD, LRRC69, RUNX3, SMIM26, RP11-244J10.1, LYZ, HCAR2, CLEC2B, ING3, RP11-48B14.1, TNFSF13B, EFCAB12, HAMP, PHACTR3, AC005480.1, FXN, GCA, CATIP, CD58, MORC3, CHST5,
SIGLEC15, LILRB5, SDCCAG8, HSD17B11, SIGLEC5, GZMK, TERB1, RPL24P2, LARP7, FBXO6, CTD-2287O16.1, CD163, MRPS33, ART4, GPR132, IL1RN, ZNF585A, G0S2, DGKB, SPP1, GLRX, RPL34, VNN1, FCGR1BP, ANKRD62
